Organism: Homo sapiens
Source: Enrichr library HuBMAP ASCTplusB augmented 2022
Set type: marker genes of a cell type
Resource: https://hubmapconsortium.github.io/ccf-asct-reporter/

Genes (101):
A2M, ACOX2, ACSM2A, ACSM2B, ACY3, ADGRF5, ADGRG5, AFM, AGXT2, ALB, ALDOB, APLNR, AZGP1, BHMT, C3orf85, C7, CCL15-CCL14, CCL21, CETP, CLEC14A, CLRN3, CMKLR1, COX4I2, COX7A1, CRHBP,
CYP4A11, DDC, DEFB1, DPEP1, DPYS, ECRG4, EMCN, ERG, ERICH4, ERP27, ESM1, F13A1, FABP1, FAM107A, FAM151A, FCAMR, FCN3, FGF1, FMO1, FUT6, GBA3, GIMAP4, GIMAP5, GIMAP6, GIMAP7,
GIMAP8, GIPC2, GLYATL1, GSTA2, HAO2, HMGCS2, KNG1, LGALS2, LYVE1, MGP, MYCT1, NAT8, NOX4, PAH, PLG, PRODH2, RAMP3, RBP5, REN, RERGL, RNASE1, RNF186, RP11-397G17.1, SERPINA4, SERPINA5,
SLC13A1, SLC13A2, SLC22A11, SLC22A12, SLC22A6, SLC22A8, SLC28A1, SLC2A9, SLC36A2, SLC51B, SLC6A19, SLC7A9, SMIM24, SUCNR1, TEK, THY1, TM4SF5, TMEM174, TMEM176A, TMEM176B, TMEM207, TMEM52B, TMEM72, UGT3A1, XPNPEP2,
ZMYND12

Set: Kidney Granular cell - Kidney
